papillae
Homo sapiens, Harmonizome dataset GeneRIF Biological Term Annotations

Set type: biological term
Association: gene-biological term associations from literature-supported statements describing functions of genes
Measurement: association by literature curation

Genes (10):
- CYP19A1 (cytochrome P450 family 19 subfamily A member 1)
- NPC2 (NPC intracellular cholesterol transporter 2)
- PKD1L3 (polycystin 1 like 3, transient receptor potential channel interacting)
- REEP1 (receptor accessory protein 1)
- RTP1 (receptor transporter protein 1)
- SRD5A1 (steroid 5 alpha-reductase 1)
- SRD5A2 (steroid 5 alpha-reductase 2)
- TAS1R1 (taste 1 receptor member 1)
- TAS1R3 (taste 1 receptor member 3)
- TMA7 (translation machinery associated 7 homolog)
